Organism: Xenopus tropicalis
Source: Alliance of Genome Resources disease annotations
Evidence codes: IEA electronic annotation

Associated genes (1):
- opn1sw (opsin 1 (cone pigments), short-wave-sensitive): implicated via orthology, IEA based on OPN1SW (Hsa)

Disease: blue color blindness
A color blindness that is characterized by a selective deficiency of blue vision, has material basis in autosomal dominant inheritance of a mutation in the OPN1SW gene and is associated with a deficiency or absence of blue-sensitive cone photoreceptor function.
Identifier: DOID:11661
Synonyms: blue colorblindness; CBT; COLORBLINDNESS, TRITAN; COLORBLINDNESS, TRITANOPIC; OPN1SW-RELATED CONDITION; tritan defect
Parent terms: is a autosomal dominant disease; is a color blindness
